fasciitis
Homo sapiens, Rat Genome Database disease ontology annotations

A connective tissue disease characterized by inflammation located in the fascia.

Identifier: DOID:9598
Synonyms: Fasciitides; Fascitides; Fascitis
Parent terms: is a musculoskeletal system disease; is a connective tissue disease; is a Inflammation
Evidence codes: IAGP association of genotype and phenotype

Genes annotated directly (1):
- SCN10A (sodium voltage-gated channel alpha subunit 10): IAGP from ClinVar PMID:25741868
